Gene set: Hyperinsulinism-hyperammonemia syndrome
Species: Homo sapiens
Database: Enrichr library Rare Diseases AutoRIF ARCHS4 Predictions
Set type: genes associated with a disease
Resource: https://amp.pharm.mssm.edu/geneshot/

Genes (200):
PROC DUSP9 CYP27A1 FTCD CTSA ASGR1 ARSL DHRS2 UGT2A3 ASL ADH6 ABCC2 MATN3 HAO1 RNF128 FGA UGT2B27P NR0B2 HYAL1 CPN1 CFI ITIH3 C5 TMEM37 ORM1
HPR RP11-404G16.2 C4BPA NCOA4 C2orf72 AMBP GJB1 RP11-903H12.5 CPB2 DQX1 ITIH1 HNMT PTPRH SLC39A14 SLC30A10 EPS8L3 SERPINA4 HGD AHSG CP TMEM45B PLG SERPINA7 APOH C8B
SERPINF1 ANG PRODH2 ALB ITIH2 RBP4 F11 UGT2B10 APOB SERPINA11 ABCG8 PAH ACAA2 HPX ASGR2 APOC1 CYP4F3 APOA2 ADH1C RP11-407N17.3 GLTPD2 ALDH4A1 A1CF ENTPD5 F2
UGT1A3 MBNL3 C3 VIL1 TMT1A C2 AGXT ITIH4 APOC2 SOAT2 DCAF11 EML4 MTTP HP UNC93A FGL1 TM4SF5 SMLR1 ORM2 AGFG2 HLF FGFR4 PCK2 UGT2B7 HMGCS2
TFR2 APOC3 VTN SLC5A9 CYP2C9 POR AGT TRIM15 PLA2G12B PIPOX SLC13A5 PCYT2 PDZK1 EHHADH SEPHS2 ABCG5 TMEM82 SLC38A3 SNTB1 TMBIM1 SERPINA1 C4B_2 AFP HSD17B11 SERPINF2
KLB PCK1 NR1H4 PIGZ FMO5 ACSL4 BPIFB2 SLC39A5 MAT1A SLC2A2 NR1I2 SERPINA5 GLYCTK APOA1 APOC4-APOC2 F10 NOTUM RGN TF CEACAM1 F9 GCKR TST A2M ABCC6
TRIM10 ANGPTL3 HPN LIPC MAN1A1 MBL2 PCSK6 APOA5 ARG1 ABCB4 ACSM5 GPC3 KNG1 ACAA1 GSTA1 SEC16B ERBB3 ACY1 CYP4F12 RPS6KA3 IGFBP1 F5 SERPIND1 MLXIPL HNF4A
CFB MST1 C8A RELN SERPINA3 G6PC1 SLC43A1 EPO HGFAC MST1P2 RAB17 C4A RNASE4 SAA4 SELENOP FGB CIDEB ACOX2 HPD SEMA4G APOM PROS1 FABP1 CRYL1 F7
